GO term: regulation of intracellular estrogen receptor signaling pathway
Species: Canis lupus familiaris
Database: Gene Ontology annotations
Description: Any process that modulates the frequency, rate or extent of the activity of an intracellular estrogen receptor signaling pathway.
Identifier: GO:0033146
Synonyms: regulation of estrogen receptor signalling pathway
Parent terms: is a regulation of intracellular steroid hormone receptor signaling pathway
Regulates: regulates estrogen receptor signaling pathway
Child terms with annotated genes: negative regulation of intracellular estrogen receptor signaling pathway (8); positive regulation of intracellular estrogen receptor signaling pathway (5)
Aspect: biological process
Evidence codes: IEA electronic annotation

Genes annotated directly: involved in, IEA (5):
DDRGK1, DNAAF4, LATS1, UBA5, UFSP2

Further genes annotated to more specific terms (13):
- BRCA1 (BRCA1 DNA repair associated)
- CDK12 (cyclin dependent kinase 12)
- CNOT1 (CCR4-NOT transcription complex subunit 1)
- CNOT9 (CCR4-NOT transcription complex subunit 9)
- FOXA1 (forkhead box A1)
- KANK2 (KN motif and ankyrin repeat domains 2)
- KMT2D (lysine methyltransferase 2D)
- LBH (LBH regulator of WNT signaling pathway)
- PAGR1 (PAXIP1 associated glutamate rich protein 1)
- SRARP (steroid receptor associated and regulated protein)
- TP63 (tumor protein p63)
- WBP2 (WW domain binding protein 2)
- ZNF366 (zinc finger protein 366)
